Organism: Homo sapiens
Source: ChEA3, Enrichr query co-occurrence library
Content: the 300 genes that most often appear with the factor in gene lists submitted for enrichment analysis

Co-occurring genes (297):
NCOA3, MEF2C, PXDN, NFIB, DPYSL2, SERPINB8, ZEB2, NFIA, LPAR1, EGR1, THBS1, DDR2, NR4A2, CHD6, EPHA4, MEIS2, LRIG1, HOOK2, TCF7L2, BCL11A, CADPS2, DLEC1, SATB1, NELL2, HHAT,
EFNB2, BHLHE40, NAV2, BCL11B, AURKB, PLXNA2, ROBO1, NR2F2, HOOK1, MRTFA, ZFHX3, NRP1, PKN1, CADM1, DPYSL3, FOXP1, TSHZ3, SLIT2, CELSR1, NFIX, ZFHX4, CACNA1A, SOX11, KCNMA1, PLPPR3,
FN1, PDE4D, FOS, PMEPA1, SOX9, PSD3, RUNX2, FHL2, CCN2, PIK3R1, CDK6, VCAN, LEF1, CCND2, KLF6, EFNA5, CELF2, JUN, ENC1, CCND1, NR2F1, ARID5B, PCDHB16, ANK3, MAP1B,
PBX1, AUTS2, DUSP6, BTG2, PRNP, NUAK1, PTPRD, DDIT4, ZBTB20, DCLK1, KIAA1217, ANK1, AKAP12, KALRN, PCDH7, MEIS1, CAMK2N1, BASP1, MAFB, AKT3, TBR1, ANK2, CHD7, DST, JAG1,
FAT1, PHLDA1, NRN1, PDZRN3, SOX5, GNPDA1, SOX4, TRPS1, RUNX1, ETV1, FLRT2, MYC, ATXN1, CDH2, NAV1, NBEA, KLF4, ADGRL2, FANCA, CHEK2, CDKN1A, SERPINE2, PLCB1, ITM2C, TNC,
MMP16, PTPRK, MECOM, PROX1, TRAF3, ROBO2, SPOCK1, DUSP4, NDRG1, IGFBP5, LIFR, ETV5, SMARCA2, PPARG, GJA1, CCN1, ETS1, SYNE1, ID2, FGFR1, COL4A1, KITLG, LMO7, RGS4, LMO4,
ARL4C, PTP4A3, CITED2, DNPEP, RUNX1T1, NTRK2, RORA, RAI14, ID3, MLF2, SGK1, RND3, FOSL2, BDNF, NCAM1, GRB10, CRIM1, MME, LAMB1, PTGS2, RGS2, TNS3, HIVEP2, PRKCSH, SEMA3A,
TIAM1, MN1, PTPRG, CTDSP2, PLPP3, SHANK2, TFAP2A, AFF3, COL5A1, PLCB4, FOXP2, MET, KHDRBS3, TNFRSF21, BCL2, FGFR2, KCTD12, NPAS2, NPPC, BCAT1, FST, SEMA5A, JARID2, SEMA6D, UTRN,
THRB, MYO10, NEDD4L, ZBTB16, ESRRG, NAV3, DUSP12, SGK3, EGR2, METAP2, CDH13, PDPK1, TRIO, NCALD, TGFB2, LHX2, COL5A2, KIT, TMTC1, COL12A1, BCL6, ABCA1, PDGFRA, ITPR1, TRIB2,
CD44, PAX6, VAV3, CDH11, SYT1, LGALSL, FAT4, ADCY1, ZFP36L1, FOXC1, KLF7, SYTL2, SOCS2, SEMA6A, ATP2B4, CXCR4, IGF1R, ASAP1, CDC42EP3, FZD9, LPL, EBF1, SMAD3, VIM, AHNAK,
TNIK, VSIG2, PITRM1, PXMP2, DDAH1, ZBTB18, LIMCH1, IRS2, GLIS3, MYCBP2, FBN2, ELOVL6, DOCK4, WNT5A, NR5A2, EGFR, HDAC4, PRKCA, IGF2BP2, TOX, TINAGL1, IGFBP3, PRICKLE1, APP, MYO1B,
TXNIP, ST3GAL1, PDE4B, CACNA2D1, PEG10, SRGAP1, HOMER1, GAP43, HECW2, COBL, ERRFI1, CDK14, VSNL1, SEMA3C, PCDH9, NTM, NPTX1, ALCAM, LAMC2, CAMK2D, DLGAP2, NT5E

Transcription factor: SATB2 (SATB homeobox 2)
